# cytoplasm protein quality control by the ubiquitin-proteasome system

Organism: Mus musculus
Source: Gene Ontology annotations
Aspect: biological process
Evidence codes: IBA biological aspect of ancestor; IEA electronic annotation; ISO sequence orthology; ISS sequence or structural similarity

The chemical reactions and pathways resulting in the breakdown of misfolded proteins in the cytoplasm, which are targeted to cytoplasmic proteasomes for degradation.

Genes annotated directly (3):
- Rnf126 (ring finger protein 126): involved in, ISS; IBA; IEA; ISO
- Ubr4 (ubiquitin protein ligase E3 component n-recognin 4): involved in, ISS; IEA; ISO
- Ubr5 (ubiquitin protein ligase E3 component n-recognin 5): involved in, ISS; ISO

Identifier: GO:0071629
Synonyms: cytoplasm-associated proteasomal ubiquitin-dependent protein breakdown; cytoplasm-associated proteasomal ubiquitin-dependent protein catabolism; cytoplasm-associated proteasomal ubiquitin-dependent protein degradation; ubiquitin-dependent catabolism of misfolded proteins by cytoplasm-associated proteasome
Parent terms: is a proteasome-mediated ubiquitin-dependent protein catabolic process; is a cytoplasm protein quality control; part of cellular response to misfolded protein
